Tweedle cuticle protein family (TWDL)
Drosophila melanogaster, FlyBase gene groups

Identifier: FBgg0001179
Parent terms: subgroup of Cuticle protein families (CP)

Members (27):
Tb Twdlalpha TwdlB Twdlbeta TwdlC TwdlD TwdlE TwdlF TwdlG TwdlH TwdlJ TwdlK TwdlL TwdlM TwdlN TwdlO TwdlP TwdlQ TwdlR TwdlS TwdlT TwdlU TwdlV TwdlW TwdlX
TwdlY TwdlZ
